# negative regulation of reciprocal meiotic recombination

Organism: Caenorhabditis elegans
Source: Gene Ontology annotations
Aspect: biological process
Evidence codes: IMP mutant phenotype

Any process that decreases the frequency, rate or extent of recombination during meiosis. Reciprocal meiotic recombination is the cell cycle process in which double strand breaks are formed and repaired through a double Holliday junction intermediate.

Genes annotated directly (1):
- dpy-28 (Condensin complex subunit 1): involved in, IMP PMID:18198337

Identifier: GO:0045128
Synonyms: down regulation of meiotic recombination; down-regulation of meiotic recombination; downregulation of meiotic recombination; suppression of meiotic recombination
Parent terms: is a regulation of reciprocal meiotic recombination; is a negative regulation of meiotic nuclear division; is a negative regulation of DNA recombination
Regulates: negatively regulates reciprocal meiotic recombination
